Organism: Homo sapiens
Source: miEAA, miRTarBase mature

microRNAs (59):
hsa-miR-6821-3p, hsa-miR-4711-3p, hsa-miR-8085, hsa-miR-1249-5p, hsa-miR-6785-5p, hsa-miR-6760-5p, hsa-miR-4756-5p, hsa-miR-6832-3p, hsa-miR-5583-5p, hsa-miR-6873-5p, hsa-miR-1253, hsa-miR-4306, hsa-miR-6800-3p, hsa-miR-6129, hsa-miR-651-3p, hsa-miR-1252-5p, hsa-miR-3185, hsa-miR-6856-5p, hsa-miR-4644, hsa-miR-7973, hsa-miR-6127, hsa-miR-3129-3p, hsa-miR-6883-5p, hsa-miR-124-3p, hsa-miR-5582-3p,
hsa-miR-4679, hsa-miR-204-5p, hsa-miR-6731-5p, hsa-miR-4728-5p, hsa-miR-155-5p, hsa-miR-8485, hsa-miR-4779, hsa-miR-6808-3p, hsa-miR-4311, hsa-miR-4510, hsa-miR-623, hsa-miR-149-3p, hsa-miR-6758-5p, hsa-miR-6770-5p, hsa-miR-1251-3p, hsa-miR-583, hsa-miR-211-5p, hsa-miR-6790-3p, hsa-miR-5006-3p, hsa-miR-758-3p, hsa-miR-1276, hsa-miR-4739, hsa-miR-4755-5p, hsa-miR-140-3p, hsa-miR-3173-3p,
hsa-miR-6797-5p, hsa-miR-574-5p, hsa-miR-185-5p, hsa-miR-4677-3p, hsa-miR-1321, hsa-miR-6130, hsa-miR-6133, hsa-miR-6867-5p, hsa-miR-6891-5p

microRNA set: CHRDL1
